# L-cysteine export across plasma membrane

Organism: Escherichia coli K-12
Source: Gene Ontology annotations
Aspect: biological process
Evidence codes: IBA biological aspect of ancestor; IDA direct assay; IMP mutant phenotype; NAS non-traceable author statement

The directed movement of L-cysteine from inside of a cell, across the plasma membrane and into the extracellular region.

Genes annotated directly (5):
- cydD (heme ABC transporter subunit CydD): involved in, IDA PMID:12393891; NAS PMID:12393891
- eamB (cysteine/O-acetylserine exporter EamB): acts upstream of or within, IMP PMID:12562784 | involved in, IBA
- cydC (heme ABC transporter subunit CydC): involved in, IDA PMID:12393891; NAS PMID:12393891; IBA
- eamA (cysteine/O-acetylserine exporter EamA): acts upstream of or within, IMP PMID:10844694 | involved in, IBA
- bcr (multidrug efflux pump Bcr): involved in, IMP PMID:16820466

Complexes and other annotated entities (1):
- Glutathione/cysteine ABC exporter complex: involved in, NAS PMID:12393891

Identifier: GO:0033228
Parent terms: is a amino acid export across plasma membrane; is a L-cysteine transmembrane transport
